Organism: Homo sapiens
Source: miEAA, GO Annotations indirect mature

microRNAs (338):
hsa-miR-200a-3p hsa-miR-18a-3p hsa-miR-150-3p hsa-miR-4460 hsa-miR-125a-5p hsa-miR-1281 hsa-miR-130b-3p hsa-miR-146a-5p hsa-miR-181b-5p hsa-miR-564 hsa-miR-211-5p hsa-miR-548ae-3p hsa-miR-548e-3p hsa-miR-1976 hsa-miR-186-3p hsa-miR-526b-3p hsa-miR-5589-5p hsa-miR-652-3p hsa-miR-520e-3p hsa-miR-4707-3p hsa-miR-5196-3p hsa-miR-181d-5p hsa-miR-548am-3p hsa-miR-520a-3p hsa-miR-329-3p
hsa-miR-891b hsa-miR-4309 hsa-miR-4772-3p hsa-miR-548ar-3p hsa-miR-877-3p hsa-miR-4633-5p hsa-miR-511-3p hsa-miR-6792-3p hsa-miR-26a-5p hsa-miR-193a-3p hsa-miR-3182 hsa-miR-3677-5p hsa-miR-6853-5p hsa-miR-548s hsa-miR-5582-3p hsa-miR-4330 hsa-miR-4680-5p hsa-miR-6504-3p hsa-miR-1183 hsa-miR-6845-3p hsa-miR-26b-5p hsa-miR-6512-3p hsa-miR-4757-5p hsa-miR-141-5p hsa-miR-4469
hsa-miR-4433b-3p hsa-miR-203a-3p hsa-miR-3124-3p hsa-miR-6720-5p hsa-miR-4638-5p hsa-miR-362-3p hsa-miR-1179 hsa-miR-548ah-3p hsa-miR-1248 hsa-miR-532-5p hsa-miR-106b-5p hsa-miR-6821-3p hsa-miR-6727-3p hsa-miR-548aj-3p hsa-miR-130a-3p hsa-miR-3187-3p hsa-miR-4531 hsa-miR-92a-3p hsa-miR-301a-3p hsa-miR-150-5p hsa-miR-670-3p hsa-let-7g-5p hsa-miR-4635 hsa-miR-548d-3p hsa-miR-4435
hsa-miR-190a-3p hsa-miR-450b-5p hsa-miR-4722-3p hsa-miR-4295 hsa-miR-548av-3p hsa-miR-4485-5p hsa-miR-146a-3p hsa-miR-494-5p hsa-miR-3680-3p hsa-miR-590-3p hsa-miR-5008-3p hsa-miR-4294 hsa-miR-4539 hsa-miR-6867-3p hsa-miR-20a-5p hsa-miR-3666 hsa-miR-6744-3p hsa-miR-3682-5p hsa-miR-4699-3p hsa-miR-4701-5p hsa-miR-5580-3p hsa-miR-4534 hsa-miR-3152-3p hsa-miR-3198 hsa-miR-6747-3p
hsa-miR-148b-3p hsa-miR-1304-3p hsa-miR-6733-5p hsa-miR-324-3p hsa-miR-218-5p hsa-miR-6072 hsa-miR-5011-5p hsa-miR-548g-3p hsa-miR-622 hsa-miR-4778-3p hsa-miR-4315 hsa-miR-1911-3p hsa-miR-148a-3p hsa-miR-7-5p hsa-miR-1247-3p hsa-miR-6807-5p hsa-miR-7151-3p hsa-miR-4685-3p hsa-miR-3153 hsa-miR-1270 hsa-let-7b-5p hsa-miR-8084 hsa-miR-4770 hsa-miR-193b-3p hsa-miR-7113-3p
hsa-miR-6506-5p hsa-miR-100-5p hsa-miR-3941 hsa-miR-4682 hsa-miR-4793-5p hsa-miR-7157-3p hsa-miR-302d-3p hsa-miR-6829-3p hsa-miR-6741-3p hsa-miR-5193 hsa-miR-98-5p hsa-miR-191-3p hsa-miR-4775 hsa-miR-5579-3p hsa-miR-204-5p hsa-miR-6749-3p hsa-miR-660-3p hsa-miR-500b-3p hsa-miR-3163 hsa-miR-196b-5p hsa-let-7e-5p hsa-miR-106a-5p hsa-miR-139-5p hsa-miR-302d-5p hsa-miR-199a-5p
hsa-miR-302b-5p hsa-miR-6806-3p hsa-miR-6778-3p hsa-miR-6739-5p hsa-miR-7843-3p hsa-miR-4683 hsa-miR-4284 hsa-miR-504-3p hsa-miR-4744 hsa-miR-520h hsa-miR-29b-3p hsa-miR-122-3p hsa-miR-6088 hsa-miR-3689a-5p hsa-miR-588 hsa-miR-6868-3p hsa-miR-8485 hsa-miR-205-5p hsa-let-7a-2-3p hsa-miR-3689f hsa-miR-3177-5p hsa-miR-1200 hsa-miR-4735-5p hsa-miR-452-3p hsa-miR-548bb-3p
hsa-miR-571 hsa-miR-4723-3p hsa-miR-4252 hsa-miR-20b-5p hsa-miR-640 hsa-miR-6817-3p hsa-miR-328-3p hsa-miR-6798-5p hsa-miR-619-5p hsa-miR-3194-5p hsa-miR-410-3p hsa-miR-6832-5p hsa-miR-122-5p hsa-miR-6881-3p hsa-miR-1236-3p hsa-miR-4691-5p hsa-miR-548f-3p hsa-miR-3689e hsa-miR-6891-3p hsa-miR-1307-3p hsa-miR-4524b-3p hsa-let-7a-5p hsa-miR-642a-3p hsa-miR-302e hsa-miR-4436a
hsa-miR-301b-3p hsa-miR-4731-5p hsa-miR-4668-5p hsa-miR-512-3p hsa-miR-3135b hsa-miR-6802-3p hsa-miR-1237-3p hsa-miR-6737-3p hsa-miR-93-5p hsa-miR-4749-3p hsa-miR-6823-5p hsa-miR-548ac hsa-miR-411-5p hsa-miR-663a hsa-miR-648 hsa-miR-129-5p hsa-miR-548x-3p hsa-miR-373-3p hsa-miR-219a-1-3p hsa-miR-6514-3p hsa-miR-507 hsa-miR-4424 hsa-miR-6515-3p hsa-miR-21-5p hsa-miR-320a-3p
hsa-miR-8055 hsa-miR-4789-3p hsa-miR-27a-3p hsa-miR-29a-5p hsa-miR-8079 hsa-miR-3928-5p hsa-miR-34a-5p hsa-miR-642b-3p hsa-miR-557 hsa-miR-4673 hsa-miR-454-3p hsa-miR-181d-3p hsa-miR-1303 hsa-miR-6809-5p hsa-miR-4438 hsa-miR-519d-3p hsa-miR-4287 hsa-miR-183-5p hsa-miR-4645-5p hsa-miR-7110-3p hsa-miR-3652 hsa-miR-3689b-5p hsa-miR-153-3p hsa-miR-6769b-3p hsa-miR-106a-3p
hsa-miR-544b hsa-miR-4679 hsa-miR-548az-3p hsa-miR-374c-3p hsa-miR-520d-3p hsa-miR-6873-3p hsa-miR-510-3p hsa-miR-4640-5p hsa-miR-6514-5p hsa-miR-4798-5p hsa-miR-302c-3p hsa-miR-520c-3p hsa-miR-142-3p hsa-miR-1277-5p hsa-miR-520b-3p hsa-miR-5197-5p hsa-miR-4324 hsa-miR-618 hsa-miR-548a-3p hsa-miR-548aq-3p hsa-miR-3174 hsa-miR-595 hsa-miR-17-5p hsa-miR-127-5p hsa-miR-22-3p
hsa-miR-302b-3p hsa-miR-4293 hsa-miR-6849-3p hsa-miR-133b hsa-miR-1245a hsa-let-7g-3p hsa-miR-620 hsa-miR-520g-3p hsa-miR-1-3p hsa-miR-7161-5p hsa-miR-4275 hsa-miR-127-3p hsa-miR-6811-3p hsa-miR-494-3p hsa-miR-548h-3p hsa-miR-744-3p hsa-miR-6870-3p hsa-miR-143-3p hsa-miR-548u hsa-miR-1245b-3p hsa-miR-1913 hsa-miR-1306-3p hsa-miR-6832-3p hsa-miR-4726-5p hsa-miR-212-5p
hsa-miR-6753-5p hsa-miR-3183 hsa-miR-1289 hsa-miR-6878-3p hsa-miR-6890-3p hsa-miR-603 hsa-miR-4790-5p hsa-miR-4708-5p hsa-miR-302a-3p hsa-miR-10a-5p hsa-miR-518a-3p hsa-miR-9-3p hsa-miR-423-3p hsa-miR-548j-3p hsa-miR-6800-3p hsa-miR-4733-3p hsa-miR-4509 hsa-miR-6508-3p hsa-miR-372-3p hsa-miR-548z hsa-miR-4742-5p hsa-miR-126-3p hsa-miR-335-5p hsa-miR-6879-3p hsa-miR-4789-5p
hsa-miR-5000-3p hsa-miR-8082 hsa-miR-4727-3p hsa-miR-5089-5p hsa-miR-4430 hsa-miR-9-5p hsa-miR-6889-3p hsa-miR-6790-3p hsa-miR-214-5p hsa-miR-27a-5p hsa-miR-224-5p hsa-miR-214-3p hsa-miR-6791-3p

microRNA set: dendritic cell chemotaxis (GO:0002407)
